Organism: Homo sapiens
Source: Enrichr library DisGeNET
Set type: genes associated with a disease
Resource: https://www.disgenet.org

Genes (48):
TFPI, ALKBH1, PTGFR, SERPINA1, IGHE, CXCL8, PLF, CFTR, COPD, TIMP1, ADAMTS1, CXCR3, CHRNA1, CD14, RECK, SERPINE1, ABO, CCR4, RNASE3, MMP8, CCL22, MMP1, SLC26A9, HMOX1, MUC5AC,
ADAM33, CCL17, ADRB2, PLAT, TSLP, TIMP3, ARG2, FEV, CASP10, SERPING1, CCL5, KCNMB1, CCR8, ACE, ALDH2, EDNRB, ADAM8, GLA, ADAMTS15, CXCL10, SPP1, TFRC, IL4

Gene list: Airway Obstruction
